# glycogen storage disease X

Organism: Xenopus tropicalis
Source: Alliance of Genome Resources disease annotations
Evidence codes: IEA electronic annotation

A glycogen storage disease that has material basis in homozygous or compound heterozygous mutation in the PGAM2 gene, which encodes muscle phosphoglycerate mutase, on chromosome 7p13.

Associated genes (1):
- pgam2 (phosphoglycerate mutase 2): implicated via orthology, IEA based on PGAM2 (Hsa)

Identifier: DOID:0061285
Synonyms: Deficiency Mutase Phosphoglycerate; Dimauro Disease; GLYCOGEN STORAGE DISEASE TYPE X; Gsd10; Gsd X; Human muscle phosphoglycerate mutase deficiency
Parent terms: is a autosomal recessive disease; is a muscular disease; is a glycogen storage disease; is a kidney disease
